Organism: Homo sapiens
Source: ChEA3 tissue library, hematopoietic
Content: genes co-expressed with the factor in samples of this tissue

Co-expressed genes (300):
RPL35AP22, RP11-324F21.1, RPL6P12, RP5-849H19.2, TBC1D26, AC004074.4, PSEN2, ARSLP1, DRAXIN, RPL7AP4, OR2T4, RP11-82O2.2, CFAP74, CASP9, CRIPTOP7, PLA2G4C, SLC30A2, NPFFR1, OPRD1, SLC28A2, TYRO3, SAMD5, HERC2P8, TSPAN10, AC073065.3,
RIMS2, MPV17L, MOGAT3, SCRG1, MAS1, PRR27, WTIP, CA5A, GGT6, YWHAQP5, RP11-680E19.1, RBM22P2, DUSP19, CHST6, KCNK3, MYH7B, SLC67A1, LASP1NB, FLT3LG, RBFOX3, ZNF713, CYP2D8P, HAMP, HERC2P5, ADAM29,
SCIN, P2RX5-TAX1BP3, CFAP221, ZNF382, RERG, LHFPL5, RP11-58E21.1, KLC3, CNTF, ARK2C, A1BG, ZNF283, CCDC40, PIGR, TACC2, AC016712.1, FGFR2, TSLIG3C, SLC1A6, SSTR2, HYPK, LRRC36, FRMPD3, ONECUT3, SLC7A14,
SPIRE2, RP11-156P1.2, ACOXL, PDE4C, PRKN, DMC1, CCDC27, UBE2Q2P2, TMC7, FBXO27, RP11-347C12.3, DNAH7, SYNPO2L, MALL, IYD, TMEM130, CPT1C, CTC-543D15.1, CHRNB4, SULT2A1, GLB1L3, C2orf92, SYP, ARPIN, SYT5,
RP11-809N15.3, PSPN, DNAL1, RP11-382D8.5, ZNF843, KCNJ14, MOBP, CBFA2T2, LEP, AKR1D1, EEF1A1P14, SCN3B, TRPV3, KIR3DX1, CFAP251, CTRC, KCNC4, RGS9, CA6, HCN1, EML1, RNF207, SLC16A10, VSTM2A, LGI1,
ADRB3, VSTM4, TCF23, SPATA17, PROSER3, GHR, DFFB, AKR7L, CFAP20DC, RPLP0P2, GTPBP10, RFTN2, ATP6V0D2, HELB, RP11-484L7.1, OR1D5, PLPP2, SLITRK2, TFAP4, DACT3, ADAMTS16, PCDHB1, AMD1P4, MAST1, CYP3A43,
LRRC74B, RP11-762H8.2, MYCBPAP, DISP2, ABCB5, TMEM78, MTFMT, SVOP, RP11-286N22.8, ZNF385C, ZNF969P, MFSD8, CTD-2561J22.1, LRRC56, C3orf70, C20orf144, ASPA, RP11-44F14.1, RP1-296G17.3, ELMOD3, PPP1R13L, CATSPERG, MYLK3, ZNF793, BMPR1A,
SLC29A4, GDPD3, ZDHHC8BP, NDE1P2, SPATA21, CA14, ARHGEF4, RP11-613M5.2, ITIH5, OSTCP8, MAGI2, PCDHA5, ZNF774, EEF1A1P19, SLC24A2, ZNF568, DOCK8-AS1, RP11-617J18.1, KAZN, ANKS1B, FAM169BP, Z97634.3, CCR4, RP11-355O1.7, ADGRF1,
KIAA1210, RAET1E, ZNF718, ZNF483, HSD17B2, C1QTNF2, ZFP14, CYB5A, EEF1A1P6, FBLIM1, OTUD7B, USHBP1, INKA2, AGMAT, LINC03042, SLITRK5, APOC1P1, KIRREL3, SYNJ2BP, CYP2B7P, KSR2, PPP3CA, GTF2IRD2, PCDHGA8, SYT11,
HAP1, KRT15, SPATA6L, PLXDC1, SH2D3A, PTPN3, CAMK2B, CCDC24, EEF1A1P11, RP11-586D19.1, KCNE4, BCAS4, LYRM7, GTF2IRD1, MRLN, NOS2P3, AL354828.1, HNRNPH1, CLCN2, TLCD2, FBXL2, DDX25, AP4S1, ZNF506, ZNF677,
EYS, LRIG2, IZUMO2, POPDC1, ALDH1L1, RP5-859M6.1, SBSPON, RP1-34L19.1, ZNF527, ANKRD45, COLEC12, BNIP3P28, KCNJ6, ST8SIA1, AGBL4, ETNK2, ZIM3, LGSN, PLXNA3, KLHL35, SLC13A5, ADAMTS4, NOS1, RP11-325L12.5, RPL21P119,
GMEB1, MRPS17P1, CCDC66, HRH4, FAM74A4, CPAMD8, PRELP, FBXO48, FGD5P1, TBX4, NPHP1, SHISAL2A, CYP17A1, STRA6, OAZ3, AC110926.4, CTD-2521M24.13, KCTD19, AC012454.4, CACNA1A, SLC1A2, PCDHA4, CDKL5, SRD5A1, SLC14A2

Transcription factor: ZNF529 (zinc finger protein 529)
